GO term: protein targeting to vacuole involved in autophagy
Species: Mus musculus
Database: Gene Ontology annotations
Description: The process of directing proteins towards the vacuole using signals contained within the protein, occurring as part of autophagy, the process in which cells digest parts of their own cytoplasm.
Identifier: GO:0071211
Parent terms: is a protein targeting to vacuole; part of autophagy
Child terms with annotated genes: protein targeting to lysosome involved in chaperone-mediated autophagy (4)
Aspect: biological process
Evidence codes: IBA biological aspect of ancestor; IEA electronic annotation; ISO sequence orthology; ISS sequence or structural similarity

Genes annotated directly (6):
- Igtp (interferon gamma induced GTPase): acts upstream of or within, ISO | involved in, ISO
- Irgm1 (immunity-related GTPase family M member 1): acts upstream of or within, ISO | involved in, ISO
- Irgm2 (immunity-related GTPase family M member 2): acts upstream of or within, ISO | involved in, ISO
- Nbr1 (NBR1, autophagy cargo receptor): involved in, IBA
- Smurf1 (SMAD specific E3 ubiquitin protein ligase 1): involved in, ISO
- Sqstm1 (sequestosome 1): acts upstream of or within, ISO | involved in, ISS; IEA; ISO

Genes annotated directly: acts upstream of or within, ISO (7):
Lypla1, Ubr4, Kcmf1, Zdhhc19, Hdac6, Ate1, Kat5

Further genes annotated to more specific terms (4):
Clu, Hspa8, Lamp2, Zdhhc12
